positive regulation of sodium-dependent phosphate transport
Homo sapiens, Gene Ontology annotations

Any process that activates or increases the frequency, rate or extent of sodium-dependent phosphate transport.

Identifier: GO:2000120
Parent terms: is a positive regulation of transport; is a regulation of sodium-dependent phosphate transport
Regulates: positively regulates sodium-dependent phosphate transport
Aspect: biological process
Evidence codes: IDA direct assay; IEA electronic annotation; IMP mutant phenotype

Genes annotated directly (2):
- CEBPB (CCAAT enhancer binding protein beta): acts upstream of or within, IDA PMID:27812542; IMP PMID:27812542
- SLC34A1 (solute carrier family 34 member 1): involved in, IEA
